TOB2 (Homo sapiens): relations recorded in curated interaction databases

TOB2 interacts with BHLHE40 (IntAct/BioGRID) [PMID 25416956]; CEP76 (IntAct/BioGRID) [PMID 25416956]; CHAF1A (BioGRID) [PMID 17785442]; CNOT1 (IntAct/BioGRID) [PMID 26496610]; CNOT11 (BioGRID) [PMID 33961781]; CNOT3 (BioGRID) [PMID 33961781]; CNOT6L (BioGRID) [PMID 33961781]; CNOT7 (IntAct/BioGRID/HPRD) [PMID 10602502, 25416956, 26186194, 28514442, 32296183, 33961781]; CNOT8 (IntAct/BioGRID) [PMID 25416956]; CPEB3 (IntAct) [PMID 21336257]; EGLN3 (BioGRID) [PMID 26972000]; ELAVL1 (BioGRID) [PMID 19322201]; NANOS2 (IntAct/BioGRID) [PMID 28514442, 33961781]; PABPC1 (IntAct/BioGRID) [PMID 17785442, 23340509, 35044719]; PAN2 (BioGRID) [PMID 17785442]; RIBC1 (IntAct/BioGRID) [PMID 28514442, 33961781]; RPS6KA1 (HPRD) [PMID 11260258]; UBR5 (BioGRID) [PMID 21726813]; XPO1 (BioGRID) [PMID 26673895].